# NCIH838

Organism: Homo sapiens
Source: Harmonizome dataset CCLE Cell Line Gene CNV Profiles
Set type: cell line
Association: gene-cell line associations by copy number variation of gene across cell lines
Measurement: copy number variation by microarray

High copy number (1117):
STX8 MGAT4C SLC44A1 CDS2 ADAMTS18 PROS1 MIR4719 UOX SAMD13 DNASE2B PRKACB GNG5 RPF1 ZNHIT6 CCN1 CTBS TTLL7 LINC01555 MCOLN2 LOC646626 BCL10 LPAR3 COL24A1 CLCA4 ODF2L
CLCA2 CLCA1 MIR4423 MCOLN3 SYDE2 DNAI3 HSD17B2 DPY19L4 SH3GLB1 SDR42E1 CLCA3P LOC100129617 CFDP1 TMEM170A LDHD CTRB2 ZFP1 ADAT1 KARS1 TERF2IP GABARAPL2 CHST6 YARS2 PKP2 LOC100129138
ATP2B1-AS1 SEC16B MIR4720 GAN BCO1 GOLT1B SPX RECQL PYROXD1 SSX2IP C1orf52 LMO4 LINC01140 HS2ST1 SELENOF GBP3 SYT10 MPHOSPH6 ALG10 FA2H MLKL WDR59 RFWD3 ZNRF1 STAG3L4
PMS2P4 PLCG2 BCAR1 CTRB1 MIR137 MIR2682 MIR137HG TMEM26 RTKN2 ARID5B CABCOCO1 KITLG RLIG1 CEP290 TMTC3 ZC3H11D COL11A1 RNPC3 ETFBKMT AMN1 DENND5B-AS1 FLJ13224 SINHCAF DENND5B DNM1L
FGD4 IPO8 POC1B-GALNT4 GALNT4 ATP2B1 LOC729987 OLFM3 DNAJA1P5 TMTC1 AGL SASS6 SLC35A3 DBT SLC71A1 LRRC39 TRMT13 NBPF6 OVCH1 MIR5698 PALMD LINC01364 PLPPR5 SNX7 PTHLH NDUFA12
KCNJ8 HENMT1 EEIG2 IAPP SLCO1A2 SLCO1B1 LINC00941 H3-5 FLJ31662 ERGIC2 FAR2 KLHL42 CMIP CAPRIN2 CEPT1 DRAM2 LRIF1 CD53 CLLU1-AS1 CLLU1 PLEKHG7 CHI3L2 BTG1 DENND2D RWDD3
TLCD4 GYS2 LDHB PLPPR4 S1PR1 WDR77 C1orf162 LINC01160 LOC100129620 OVGP1 CIMAP3 PGBP SLC30A7 DPH5 EXTL2 RTCA MIR553 VCAM1 GPR88 LINC01349 SLCO1B7 RBMXL1 GTF2B KYAT3 PKN2
GBP7 GBP2 GBP1 GBP4 KRT19P2 MIR492 ABCC9 CMAS ORC2 NIF3L1 TMEM231 FNDC7 PRPF38B CNTNAP4 ALG14 CASP8 ST8SIA1 FLACC1 DDX11 TSPAN11 DDX11-AS1 MKRN9P LOC728084 RESF1 BICD1
MANSC4 MRPS35 REP15 RAP1A DDX20 INKA2-AS1 INKA2 CLK1 PPIL3 VAV3-AS1 VEZT MIR331 MIR3685 FGD6 SNORD11 SNORD70 SNORD11B LINC01619 NOP58 DPYD-AS1 PTBP2 KCNA3 ATP5PB DUSP6 FRRS1
TLCD4-RWDD3 EEA1 CDC14A CCDC91 NBPF4 ETNK1 SLC25A24 NR2C1 USP44 ACTG1P4 RBM15 LOC440600 KCNC4 PROK1 SLC16A4 LAMTOR5 CYMP KCNA2 KCNA10 AMY2B METAP2 DCN BMAL2 KCTD18 CHST5
C1orf146 BTBD8 RPAP2 GLMN EPHX4 BRDT LRIG2 AMDHD1 CNN3 LOC729970 CASP10 C2CD5 F3 MIR4256 WNT2B POU6F2 AKR7A2P1 MIR5700 CEP83-DT SOCS2-AS1 SOCS2 AOX1 LOC100507140 BZW1 SNRPF
AOX2P SMCO2 UBE2N MRPL42 SGO2 POC1B SLC16A1 LRRC8C-DT LRRC8B LRRC8C GEMIN8P4 LRRC8D CEP83 GBP5 GBP1P1 GBP6 SPATA42 STXBP3 AKNAD1 PLXNC1 CFLAR-AS1 CFLAR NDUFB3 HYCC2 LINC00700
SPATS2L PRMT6 C12orf71 MED21 FGFR1OP2 TM7SF3 INTS13 KERA LUM STRADB TRAK2 ST7L CSF1 STK38L ELK3 ABCD3 GFI1 NUDT4B LOC100131564 SNORD21 EVI5 DR1 TMED5 CCDC18 MTF2
MIR760 GCLM ARHGAP29 ABCA4 LOC643441 NTN4 SLC6A17 CDK17 HAL LTA4H MIR423 MIR3184 NSRP1 SLC44A3 EFCAB5 CRADD PPFIBP1 TMCC3 KLF6 DIP2C-AS1 MIR5699 CCDC150 LOC100130452 UBL4B STRIP1
ALX3 AHCYL1 KIFC3 TAFA3 RHOC MOV10 PPM1J LINC00200 CAPZA1 GSTM4 PITRM1-AS1 ZNF326 GPSM2 TMIGD1 TMEM167B TAF13 SCARNA2 CFAP276 PITRM1 SLC6A4 BLMH WDR47 DDAH1 EGR2 ADO
CATSPERT ELAPOR1 GSTM3 EPS8L3 HSP90B3P CDC7 IDI1 IDI2-AS1 IDI2 GTPBP4 RPL5 SNORA66 DIPK1A LOC100129046 FNBP1L BARHL2 ZNF644 HFM1 DNTTIP2 BCAR3 WDR37 JMJD1C-AS1 MIR1296 CHIA SSH2
LOC399715 KATNB1 DRC7 GSTM5 ADGRG3 ADGRG1 CCER1 LINC00615 FBH1 ANKRD16 IL15RA ADARB2-AS1 MIR3155B MIR3155A ANXA2P3 USB1 ZNF319 MMP15 RBM17 CFAP263 NRBF2 SPMIP8 TUBB8 GDI2 CFAP20
CNGB1 IL2RA C2orf66 SETD6 ITPR2 NDRG4 GINS3 SNORA50A SNORA46 SLC38A7 GOT2 GTF3C3 PGAP1 STK17B NTNG1 CD101 TTF2 TRIM45 MIR942 GPR61 GNAT2 MIR197 SYPL2 CYB561D1 ATXN7L2
AMIGO1 GNAI3 PSMA5 VTCN1 AMPD2 CELSR2 PSRC1 SARS1 MYBPHL SORT1 PFKP ADARB2 TGFBR3 REEP3 LARP4B CASC16 IRX3 FSIP2 CHIAP2 NHLH2 CASQ2 VANGL1 KCND3 PRSS54 PFKFB3
EPYC DPYD CSNK2A2 LOC643802 AKTIP BHLHE41 SSPN CD58 ZMYND11 DNAH7 CNOT1 LOC643339 TSHB TSPAN2 MAN1A2 MIR920 CD2 MIR320B1 APOOP5 SALL1 MAGI3 ATP1A1 ATP1A1-AS1 VAV3 LETR1
LINC00924 CEP112 ASB13 SLC22A15 AKR1C8 TOX3 FAM174B NGF CNEP1R1 HEATR3 IRX5 CRNDE AKR1C3 CALML5 CDK5R1 UCN3 TUBAL3 CALML3 NET1 RGMA CLCC1 SLC39A10 C15orf32 ST8SIA2 LINC00930
CDH8 MOB4 HSPD1 HSPE1-MOB4 HSPE1 COQ10B SF3B1 IGSF3 RPGRIP1L JMJD1C LINC00701 SOAT1 HECW2 CYLD NOD2 MAB21L3 SNX20 TENT5C DIP2C PTGFRN TASOR2 RASSF8-AS1 CCDC38 RASSF8 SNTB2
PEX14 LINC00705 MANCR MRPL39 CBLN1 C16orf78 LINC00919 LINC02911 SHCBP1 TMEM98 AXDND1 AKR1C4 AKR1E2 CTTNBP2NL MARS2 AKR1C6P WDR3 UTP4 CDH11 AKR1C1 H2BP1 FCGR1BP MIR140 RFTN2 NR3C2
ADORA3 ZNF365 NKD1 SYCP1 LINC00477 AKR1C2 MIR3175 SIKE1 TBX15 WARS2 FTO LINC00922 VPS4A TMED6 NIP7 COG8 PDF FBXL9P TMEM208 LOC100507217 GDAP2 TERF2 CYB5B ASB9P1 SPAG17
TENT4B EMBP1 ANKRD44 SOX5 RUMY2 HDIP1 PHTF1 NUDT4 CRYZL1 SYT6 WWP2 ADCY7 BRD7 SPACA3 ENKD1 C16orf86 GFOD2 N4BP1 SLC12A4 DPEP3 DDX28 DPEP2 ZFP90 CTRL TRIM33
CDH3 DCLRE1B BCL2L15 PTPN22 OLFML3 AP4B1 RSBN1 AP4B1-AS1 HIPK1 CHD9 NRAS CSDE1 HSF4 MATCAP1 NOL3 FBXL8 EXOC3L1 TRADD B3GNT9 ELMO3 E2F4 MIR328 NETO2 PLCL1 PHAF1
MIR1538 MIR4302 CES4A CES2 CES3 CIAO2B PDP2 CA7 CDH16 RRAD MYLK3 VPS35 GPT2 ORC6 BOLL ZNF423 CHTF8 HAS3 TRMT112 CCDC88B PRDX5 MIR1237 RPS6KA4 LMNTD1 ANKRD26P1
TANGO6 CDH1 CHD2 NQO1 NOB1 NFAT5 AGRP RIPOR1 ACD PARD6A CARMIL2 LOC100506083 CTCF DDX19B AARS1 THAP11 AMPD1 EDC4 NRN1L NUTF2 DUS2 PSKH1 CENPT TSNAXIP1 PSMB10
LCAT NR2F2 MIR1469 LINC00622 DENND2C BCAS2 SLC7A6OS PLA2G15 SMPD3 SLC7A6 NFATC3 PRMT7 ESRP2 EXOSC6 ADAM30 MIR548W CBFB SIAH1 LOC100507577 SPINDOC LONP2 ABCC12 ABCC11 FHOD1 SLC9A5
PLEKHG4 CDH5 LINC00920 HAO2 HSD3B2 HSD3B1 NAE1 TIAM1 KCNK4 CATSPERZ ESRRA GPR137 TRPT1 FERMT3 ITSN1 MIR9-3HG LINC00928 RHCG MIR9-3 SPATA8 TK2 BEAN1 HSD11B2 MCTP2 ZNF697
RANBP10 KIR3DL1 NOTCH2 HMGCS2 NBPF7P REG4 RASGRP2 PEX11A PLIN1 CMTM2 CMTM3 CKLF CMTM1 CKLF-CMTM1 MESP1 MESP2 WDR93 MIR5094 ANPEP ARPIN ARPIN-AP3S2 AP3S2 FLRT1 LINC02909 CLEC18A
PPP1R14B BAD PLCB3 TICRR NUDT22 VEGFB DNAJC4 FKBP2 SLC22A12 SLC22A11 STIP1 HSD3BP4 ITFG1 SV2B VPS33B RLBP1 ABHD2 FANCI POLG HDDC3 MAN2A2 FES FURIN UNC45A RCCD1
PRC1-AS1 PRC1 KCTD19 TPPP3 TERB1 ZDHHC1 ATP6V0D1 DET1 AEN MIR1179 MIR3529 MIR7-2 ISG20 BLM SMG1P7 LINC00923 MFGE8 ACAN HAPLN3 PABPC1P2 MARK2 RCOR2 MIR3680-1 MIR3680-2 KIF7
NRXN2 BCAT1 CMTM4 DYNC1LI2 LRRC36 SF1 PYGM IRAG2 CRTC3 KRAS PHGDH MACROD1 ACVR2A NAA40 ORC4 GABARAPL3 ARRDC4 SMCR5 IDH2 NGRN DNAI7 ETFRF1 MIR548AE2 ZNF710 SLCO3A1
MIR33B SREBF1 WFDC8 GDPGP1 CIB1 TTLL13 SEMA4B ZNF774 WFDC6 SPINT3 EPPIN EPPIN-WFDC6 BMPR2 MEN1 MAP4K2 KIAA1143 KIF15 ZNF501 ZNF502 ASIC2 WFDC3 PEMT DNTTIP1 UBE2C ZSWIM1
SPATA25 NEURL2 TNNC2 WFDC9 WFDC10A WFDC11 ZSWIM3 PLTP CTSA PCIF1 ACOT8 SNX21 WFDC10B WFDC13 WFDC2 COX8A MIR4714 TOM1L2 MIR1972-2 MIR1972-1 MIEF2 SHMT1 SMCR8 MIR564 TMEM42
ZDHHC3 TGM4 FAM169BP LYPD6 XCR1 CDC42BPG CCR1 IQGAP1 CXCR6 TOPAZ1 LARS2-AS1 SYS1-DBNDD2 DBNDD2 SYS1 TP53TG5 LARS2 SYNM LIMD1 LIMD1-AS1 LRRC28 TTC23 PIGT FLII ATPAF2 GID4
SLC6A20 LLGL1 ALKBH5 MYO15A DRG2 CCR9 LYSMD4 TMEM236 SLC35H1 CDH22 MMP9 CD40 EXOSC7 CDCP1 CLEC3B TOP3A ZNF35 ZNF660 ZNF197 ZNF334 ZNF663P OCSTAMP ELMO2 MKRN7P DNM1P46
PLD6 COPS3 TMEM158 PGPEP1L MMADHC MYO1D EMB PARP8 RTP3 CCR2 CCR5 CCR3 MEF2A FYCO1 SACM1L MIR138-1 SPINT4 MATN4 RBPJL SDC4 SLC13A3 TP53RK SLC2A10 GSTM2 DRC3
IGF1R LZTFL1 OSER1-DT JPH2 OSER1 TOMM34 STK4-DT YWHAB PABPC1L RAI1 CCRL2 LTF FOXO3B SACK1G ZNF335 FBXW10 TVP23B RASD1 R3HDML FLCN ABHD5 PDXDC2P-NPIPB14P MED9 NT5M MIR192
MIR194-2 TNFRSF13B MPRIP RIMS4 KCNK15 TCAIM ZNF445 CRIPTO LRRC2 ALS2CL TMIE CCN5 PRSS50 LOC100132146 L3MBTL1 SGK2 IFT52 GTSF1L MYBL2 OTUB1 GDAP1L1 SPATA41 WFDC5 KCNS1 STK4
ZKSCAN7 SNRK ARL2 LINC01260 SLC12A5 SRSF6 PRPSAP2 FITM2 KIR2DL4 ADA PKIG SLPI GPHA2 PPP2R5B EHD1 MIR3646 KIF5C WFDC12 ADAMTS17 LYPD6B PI3 EPC2 SEMG2 SEMG1 SLC5A10
TTPAL TRIM16L SERINC3 CERS3 SNRK-AS1 TBC1D28 SNX15 ARL2-SNX15 SAC3D1 NCOA5 ANO10 YY1P2 HNF4A BATF2 ARL5A UNC5D MAJIN ATG2A LYPD1 PHKB ZNF286B ZEB2-AS1 ZRANB3 SEC22C VIPR1
POMGNT2 SS18L2 NXPH2 SPOPL GASK1A NAALADL1 ARHGAP15 LOC100507600 MCM6 LCT CXCR4 DARS1 CACNB4 TOX2 TM7SF2 MRPL49 ZNHIT2 FAU CDCA5 VPS51 ZFPL1 CATSPERH RAB3GAP1 MAP3K19 HNMT
LYZL4 MIR3616 RBL2 KYNU RND3 STAM2 UBXN4 CCDC74A APRG1 MIR128-1 SYVN1 CYP8B1 ACKR2 ZNF662 KRABD1 HIGD1A NKTR

Low copy number (346):
UBAP2, ZFHX3, GPR82, AMBRA1, TEX14, FCSK, DDX19A, ST3GAL2, SNORD111, COG4, SNORD111B, SF3B3, DAGLB, ZNF492, PHYKPL, SNX24, PPIC, HNRNPAB, CASK, OSBPL9, UBTFL1, IL34, DBIL5P2, MTSS2, LINC01310,
GOLGA2P9, ZNF676, ZNF257, ZNF729, ZNF98, ZNF208, ZNF726, ZNF99, ZNF681, ZNF91, ZNF728, ZNF675, ZNF724, HAVCR1P1, ABTB3, TTC7A, NLGN4X, ZNF254, MIR21, NPIPA1, TAF11, BLTP3A, CLEC3A, PDE5A, ZNF19,
ZNF23, CHST4, MARVELD3, TAT, ZNF821, ATXN1L, IST1, PHLPP2, SNORA70D, SNORD71, VAC14-AS1, OR4L1, UBE2D3, MAML2, TMEM106B, WT1-AS, POLR2J3, UPK3BL1, PTRH2, CLTC, POLR2J2, NUDT7, CMTR2, WDPCP, RASA4,
SPDYE2B, SPDYE2, AP1G1, PSMD7, DCAF6, RPSA2, NRCAM, TXNL4B, LINC00333, NDUFS1, GCSHP3, MLYCD, HCCAT5, ANKS1A, DYNLRB2, HSBP1, VAC14, DHODH, MAF, VAT1L, LOC100506172, SBF2-AS1, PMFBP1, MON1B, LINC01061,
ARL4A, LOC645166, CMC2, CENPN, ATMIN, SREK1IP1, SHISAL2B, FBXL7, CHRFAM7A, GCSH, MIR3182, GLG1, PKD1L3, LOC645513, SCIN, WDR64, PHF14, HPR, HP, CENPK, PPWD1, RGS7BP, NLN, TRIM23, TRAPPC13,
CNTNAP2, SYCE1L, CHODL, SGTB, VMP1, APP, HTR1A, LOC100303749, DIMT1, PITPNC1, LOC388692, C16orf46, LRP1B, PDE4D, ERBIN, CALB2, KIF2A, LRRC70, RNF180, CDH18, SREK1, HTR3B, SMIM15, PLK2, GAPT,
PCOTH, C1QTNF9B, SPATA13-AS1, RNU6-71P, MIR2276, DLG2, LINC00327, BASP1P1, MYO10, MIR4683, FZD8, ADAMTS6, MIPEP, SOX1, LOC283922, LOC729737, GJD4, IPO11, CA10, DUX4L4, TUBGCP3, IFNA4, TUBBP5, CREM, ZSWIM6,
DELEC1, CUL2, SACS, LINC03122, SGMS1, SPACA7, ERCC8, CWC27, MCF2L-AS1, MICU2, ZDHHC20, MRPL57, SKA3, SAP18, HACD4, ATP11AUN, PI4KAP2, F10, F7, DEPDC1B, ELOVL7, PART1, IFNA21, CCNY, IL17D,
SGCG, EEF1AKMT1, POTED, IFNB1, TPTE2, PROZ, LAMP1, CUL4A, ADPRHL1, IFNW1, MAST4, LRMDA, GJB6, GJB2, LINC00421, PCID2, XPO4, NAIP, ZMYM5, GUSBP9, GRTP1, RNU6-67P, ANKRD30BP2, DCUN1D2, MIR2681,
BIVM-ERCC5, ERCC5, MIR548AS, METTL21C, BCRP2, MIR4473, TEX30, GJA3, MIR3156-3, LRTM3, RAP2A, MIR4499, RNU6-52P, LINC00552, NDUFAF2, SWINGN, ZNF826P, LINC00424, METTL21EP, IPO5, GAS6-DT, MIR4705, NRP1, CDC16, LINC00460,
UPF3A, TPP2, ZMYM2, BIVM, POGLUT2, OXGR1, LINC00359, IFNA7, IFNA10, GRK1, ATP4B, ING1, GAS6-AS1, LIG4, IRS2, PCCA-AS1, CHRNA7, MYO16-AS1, GAS6, MPHOSPH8, ARGLU1-DT, SLC10A2, FGF14-AS2, HYDIN, MBNL2,
NAXD, TMTC4, CLEC18B, TMEM255B, ABHD13, TNFSF13B, THSD7A, ANKRD10, PRECSIT, FRG2, EFNB2, ARGLU1, SPATA13, ANKRD30A, CTDSPL, MIR4306, CHAMP1, FGF9, LINC00443, SLC9D1, FGF14-IT1, LATS2, CARS2, COL4A2-AS1, CRYL1,
IFT88, SBF2, PSPC1, RNF113B, TEX29, FKSG29, MIR623, RGS6, PPA2, CACNA2D3, ZIC2, ZIC5, BTG3, UBAC2-AS1, MIR3170, BAGE, C21orf91-OT1, CDYL2, PLCB1, LINC03147, RASA3, ANKRD26P3, SLC15A1, CES1, TM9SF2,
GPR183, GPR18, C21orf91, LINC00343, ATP11A, GGACT, CXADR, LINC01549, UBAC2, MIR125B2, MIRLET7C, MIR99A, IFNA16, STK24, HS1BP3, ADAMTS9, ITGBL1, ANKRD20A9P, DOCK9, TUBA3C, SMIM35
